# maturity-onset diabetes of the young type 14

Organism: Homo sapiens
Source: Alliance of Genome Resources disease annotations
Evidence codes: IAGP association of genotype and phenotype

A maturity-onset diabetes of the young that has material basis in heterozygous mutation in the APPL1 gene on chromosome 3p14.

Associated genes (1):
- APPL1 (adaptor protein, phosphotyrosine interacting with PH domain and leucine zipper 1): implicated, IAGP

Identifier: DOID:0111111
Synonyms: maturity-onset diabetes of the young-14; MODY14
Parent terms: is a maturity-onset diabetes of the young
